Organism: Homo sapiens
Source: DGIdb

Targets (4):
- CA4 (carbonic anhydrase 4): inhibitor; ChEMBL
- CA2 (carbonic anhydrase 2): inhibitor; ChEMBL
- CA12 (carbonic anhydrase 12): inhibitor; ChEMBL
- CA1 (carbonic anhydrase 1): inhibitor; ChEMBL

Compound: ACETAZOLAMIDE SODIUM
